AMOXICILLIN
Homo sapiens, Probes & Drugs

Targets (16):
- NR1H2 (nuclear receptor subfamily 1 group H member 2): biochemical pActivity 5.39
- MRCB: inhibitor; drug target
- MRCA: inhibitor; drug target
- RARG (retinoic acid receptor gamma): cellular pActivity 5.04
- KDM4E (lysine demethylase 4E): biochemical pActivity 4.5
- RARB (retinoic acid receptor beta): cellular pActivity 4.75
- DACC: inhibitor; drug target
- NR1H3 (nuclear receptor subfamily 1 group H member 3): biochemical pActivity 4.72
- FTSI: inhibitor; drug target
- DACB: inhibitor; drug target
- PBP1: inhibitor
- PBPB: inhibitor; covalent
- DACA: inhibitor; drug target
- NR1I3 (nuclear receptor subfamily 1 group I member 3): biochemical pActivity 4.82
- AMPC: biochemical pActivity 4.45
- MRDA: inhibitor; drug target
